microRNA set: Tpm3
Species: Mus musculus
Database: miEAA, miRTarBase mature

microRNAs (3):
mmu-miR-129-5p, mmu-miR-466i-3p, mmu-miR-5101
